Transcription factor: daf-16 (Forkhead box protein O) (part 2 of 2)
Species: Caenorhabditis elegans
Database: UniBind robust binding sites
Method: ChIP-seq peaks with a well-placed motif match, within 500 bases of a transcription start site

Genes with a site, most supported first, continued:
C11G10.11, famk-1, H03A11.4, H03A11.5, H03A11.7, H03A11.13, H03A11.9, H03A11.10, Y15E3A.11, Y15E3A.12, Y15E3A.7, F47C8.4, lron-3, C02C6.5, C02C6.11, ent-2, nipi-3, ergi-3, C03H12.1, ZK678.t1, ZK678.11, Y7A5A.1, Y7A5A.7, acox-1.6, F09C8.4,
W09B12.2, F01G12.14, F01G12.17, K08B5.2, tag-343, T21F2.2, T01C8.2, C30G4.4, sod-3, acdh-7, linc-48, fubl-3, C16H3.t1, H18N23.2, Y74C9A.6, duox-2, Y65B4BL.1, Y65B4BL.11, Y65B4BL.12, icd-2, F56A6.6, F56A6.7, Y18H1A.11, ZC123.6, mig-1,
gsa-1, Y48G8AR.8, Y92H12BR.2, Y92H12BR.3, Y71G12B.31, pghm-1, C53H9.4, tag-96, Y71G12A.4, rplp-1, Y37E3.26, icp-1, Y39G10AR.9, dot-1.1, Y39G10AR.24, Y39G10AR.26, did-2, eif-3.I, abtm-1, K07A3.4, K07A3.5, mage-1, F32B5.6, W10C8.8, W10C8.6,
Y71F9AR.2, linc-167, vbh-1, mrpl-17, Y54E10A.25, Y54E10A.26, Y54E10A.27, Y44E3A.1, W05F2.3, W05F2.6, Y47G6A.5, lpd-3, Y47G6A.3, lin-59, larp-5, inx-13, unc-108, pgk-1, C50F2.4, aars-2, inx-15, R12E2.11, mrps-6, ppw-1, ZK973.15,
pdp-1, ZK973.8, ZK973.11, gcy-28, T01A4.5, T01A4.8, rpl-4, B0041.8, B0041.9, C10H11.11, F21F3.6, F21F3.7, imb-1, mfsd-13.1, dip-2, F54C1.6, mat-1, prp-31, C32E12.4, F48C1.3, F48C1.13, klp-15, ctnb-1, rnt-1, C34G6.12,
C34G6.13, C06A5.3, ari-1.1, ZK484.6, ZK484.11, T09B4.t2, T09B4.19, T09B4.3, T09B4.13, T05E7.1, pnk-1, K04F10.7, ZC308.5, ZC328.3, spg-20, mei-2, syp-6, unc-37, F08B6.7, C37A2.t1, ahcy-1, dpf-3, C48B6.13, pcbd-1, 21ur-15127,
crml-1, F13G3.6, F13G3.7, F13G3.15, gcsh-2, kbrl-1, scav-6, sue-1, T28F4.7, T28F4.1, asic-2, T28F4.8, chs-1, F27D4.10, drh-3, taf-5, F30F8.5, R11A5.6, F55D12.2, F55D12.9, jph-1, T22C1.15, C54G4.7, K04G2.13, K04G2.15,
apr-1, nol-16, fitm-2, gon-2, T01H8.6, T01H8.7, rskn-1, lmn-1, F55H12.3, unc-29, T08G11.8, F32H2.13, F36F2.2, F36F2.8, pyk-1, ent-6, F16A11.13, C17E4.10, C17E4.17, C36F7.19, lem-3, K07A1.14, K07A1.15, C03D6.1, ocrl-1,
C16C2.5, C16C2.6, F26E4.7, F26E4.17, K10C3.13, Y106G6A.8, sqv-5, T24D1.7, rae-1, F10G8.11, B0379.1, B0379.9, B0379.10, B0379.13, linc-171, lid-1, mrpl-34, ZC247.7, ZC247.2, ZC434.4, mus-101, F59C6.16, ubc-25, pas-5, tct-1,
F25H2.12, F25H2.14, F25H2.16, kbp-5, ndua-13, H36N01.3, cpn-4, rsy-1, Y53H1A.2, Y53H1B.2, cdk-9, hxk-2, F32B4.5, C17D12.8, vab-10, ubc-12, rbm-3.2, F58D5.13, F58D5.2, F58D5.t1, F14B6.t2, dlk-1, ndx-1, F22G12.4, T04D3.t1,
T04D3.t3, Y40B1A.6, C01A2.1, W05H12.4, rpr-1, agef-1, ins-33, scpr-1, gpap-1, mir-2218.2, W04A8.4, W04A8.9, dnj-29, ndua-2, ZK909.3, tep-1, F23F1.4, fbxc-54, F23F1.5, mrpl-28, etr-1, T25D3.5, far-7, K01A2.10, math-34,
alh-6, fcho-1, fdgt-1, C52E2.4, C52E2.5, C16C4.19, F43C11.7, Y110A2AL.t1, lido-7, Y25C1A.t1, Y25C1A.t2, F39E9.10, Y49F6C.8, cank-26, K10G6.7, Y14H12A.4, R11F4.1, 21ur-13771, sco-1, paic-1, sod-5, F10G7.5, F41C3.8, gst-9, R05F9.15,
vps-24, eif-1, citk-2, F33G12.9, F09C12.2, C34F11.15, pmt-1, vhp-1, EEED8.2, F07F6.2, rfgp-2, F56D1.10, F12A10.1, lys-8, C17G10.12, ifb-1, F10C1.15, lect-2, H41C03.1, rfip-1, F59G1.13, 21ur-12205, F59G1.14, B0034.10, B0034.1,
R12C12.9, C30B5.2, rbmx-2, nmgp-1, set-4, C32D5.7, F58F12.9, F58F12.12, F58F12.5, K03H9.7, plpp-1.2, toe-2, mpz-3, F18C5.t1, F18C5.13, vps-33.2, klf-3, F54H5.11, T19D12.2, gyf-1, C18H9.5, T14B4.17, T14B4.18, T14B4.15, T14B4.19,
tsp-10, T14B4.12, snt-1, F31E8.7, F31E8.18, C04A2.8, F31E8.19, acer-1, F22D3.7, F22D3.8, unc-104, cth-2, rpl-35A, farl-11, acdh-12, prx-13, ada-2, linc-107, F21D12.3, hsp-4, C07D10.1, spi-1, ZK1290.5, R07G3.11, R07G3.12,
R07G3.16, B0495.13, B0495.18, B0495.21, B0228.7, T05A6.8, T05A6.11, T09A5.16, T09A5.21, lin-5, T01H3.7, ire-1, zyg-9, T13H5.1, W01C9.6, col-38, rpl-5, F54C9.15, F54C9.16, F54C9.17, suf-1, sptf-2, nsph-1.1, K08F8.15, F46C5.1,
T21B10.4, set-17, C18E9.9, T24H10.1, T24H10.11, wdfy-2, csa-1, gss-1, chch-3, M176.15, M176.4, M176.14, M176.16, F35H8.t1, F35H8.10, Y53C12A.3, Y53C12B.9, cyp-13A2, cyp-13A4, lact-2, ztf-27, ZK673.4, clec-60, ZK666.11, myrf-1,
F59B10.7, pro-1, R166.11, cdc-48.1, C06A1.9, rsp-7, snu-13, M28.13, ect-2, M106.3, mir-2216, tceb-3, C09D8.15, ptp-3, cey-1, nasp-1, C09H10.20, anr-35, bigr-1, F37H8.5, C47G2.14, nduf-11, pigm-1, B0491.6, C05D12.1,
VW02B12L.2, Y62F5A.12, dhgd-1, din-1, F07A11.10, F07A11.15, trr-1, C47D12.2, F13D12.10, ldh-1, F44E5.7, F44E5.8, F44E5.9, F44E5.10, F44E5.16, F44E5.4, F44E5.5, mfsc-1, arrd-8, cnt-1, Y57A10A.37, Y57A10A.38, Y57A10A.39, Y57A10A.40, chil-28,
Y46G5A.t1, Y46G5A.45, Y46G5A.36, clec-62, wago-4, F58G1.2, sup-6, F58G1.11, F58G1.12, cyd-1, zyx-1, F42G4.9, rict-1, gfm-1, W09H1.7, ndua-7, drr-1, csc-1, fbxc-23, Y54G9A.17, Y54G9A.12, Y54G9A.13, C01B9.5, F08G2.12, F08G2.13,
W02B8.11, W02B8.12, W02B8.13, citk-1, F01D5.8, efhd-1, agl-1, pfs-2, vnut-1, tps-2, C38C6.t1, C38C6.9, eif-3.B, pole-4, nsun-5, metl-2, Y53F4B.38, gst-29, spsb-1, 2RSSE.8, nhr-80, pat-4, linc-90, K10F12.7, Y55B1BL.1,
Y55B1BL.2, Y55B1BR.7, rps-29, snt-2, K02F3.2, clc-23, rab-18, kbp-4, Y119D3B.12, mrpl-45, Y67D2.2, eelo-1, pqn-41, rbc-2, ndua-8, Y54F10AM.15, ppfr-4, acbp-8, slc-30A9, cest-25, swsn-3, R10F2.5, H06I04.11, H06I04.12, H06I04.13,
H06I04.10, Y53G8B.t5, phf-15, F45H7.t1, 21ur-12980, elmd-1, hecw-1, C56G7.t1, C56G7.4, hmit-1.3, C54C6.7, C48D5.9, C32A3.7, linc-95, gsr-1, madf-8, C46F11.4, T24A11.5, R13G10.5, brc-1, acs-19, snpc-3.4, xbp-1, pelo-1, R74.7,
sup-26, 21ur-13313, evl-14, dcn-1, srpr-1.2, B0284.5, srpr-1.1, cpg-1, F25F2.6, pan-1, sel-5, wdr-48, T23F11.8, T23F11.9, T04A8.17, F17C8.12, F17C8.13, B0393.9, clec-6, cee-1, F26F4.9, C27F2.14, C27F2.7, srpr-2.2, R144.16,
C45G9.2, C45G9.11, 21ur-15343, grwd-1, rbm-42, moc-6, T15B12.1, T15B12.t1, F48E8.2, madf-11, C05D2.14, C05D2.12, C05D2.13, C05H8.3, C05H8.4, par-3, rpl-23, him-10, polq-1, ddx-23, F01F1.3, zmp-1, dct-6, mvk-1, abcf-3,
F42A10.5, 21ur-14724, rpn-2, C23G10.7, C18F10.7, hmg-1.2, let-767, C56G2.18, akap-1, C16A3.6, C16A3.14, txdc-9, mrps-17, mel-32, dlc-1, rbf-1, K07E12.6, ten-1, sma-3, K04C2.3, prk-1, rpia-1, B0280.9, ggtb-1, pot-1,
sls-2.18, B0280.21, epg-4, R151.1, R151.14, mir-2214, B0361.13, B0361.3, cwf-19L2, F56C9.8, F08F8.10, hmg-4, T20B12.3, T20B12.12, C07H6.15, C07H6.17, cgh-1, mir-231, linc-57, ttr-32, cup-5, C03B8.3, ZK112.14, fahd-1, ZK688.5,
npp-15, C29E4.13, aco-2, K12H4.5, C14B9.2, sor-1, cec-1, F22B7.9, sup-5, B0523.6, fli-1, vps-33.1, hipr-1, ZK637.14, lin-9, eif-3.D, R08D7.4, R08D7.8, far-1, F02A9.8, F02A9.9, ZK507.7, sec-16A.1, cls-3, ttr-5,
ufc-1, C40H1.11, T26G10.1, spk-1, baf-1, unc-16, ZK1098.13, ced-7, C48B4.3, hcp-3, 21ur-9360, hlh-11, dao-6, T05G5.15, iff-1, T05G5.17, ech-6, sqv-3, cnx-1, ZK632.16, panl-3, xbx-3, nuaf-7, mett-10, ZK1128.7,
ZK1128.9, cts-1, rde-4, cox-14, mev-1, jmjd-4, spp-1, M03C11.1, cul-1, hpr-9, lron-10, rib-2, tbb-1, K11D9.3, klp-7, K11D9.7, sca-1, K11D9.6, linc-129, col-94, W05B2.8, T28D6.t1, T28D6.t2, T28D6.11, spe-6,
Y66D12A.21, col-95, Y41C4A.24, immp-1, C24H11.11, C24H11.12, maa-1, mif-1, npp-16, ndab-1, sls-2.8, tim-1, Y75B8A.23, Y75B8A.49, tat-1, Y49E10.21, col-98, F54F12.5, bre-2, npp-18, myo-6, act-5, W06F12.8, rml-1, Y38C1AA.16,
pat-6, pnp-1, ears-2, uncp-18, kgb-1, mrpl-55, F56A11.10, F41A4.t1, F41A4.3, col-103, lem-4, Y55F3BR.11, Y55F3BR.1, Y55F3AM.9, F38A1.17, rfc-2, hxk-3, Y41D4B.17, epic-2, Y76B12C.6, C54E4.4, hrpu-2, C54E4.8, nsy-4, Y69A2AR.18,
ccdc-12, Y69A2AR.39, clec-85, nprt-1, Y54G2A.58, dib-1, Y67D8A.9, F58E2.4, smgl-2, M02B7.2, algn-14, bris-1, F56D6.8, W02C12.2, hlh-30, Y24D9A.7, 21ur-14085, ZK180.6, ZK180.14, ZK180.15, F28E10.1, T22B11.7, T22B11.9, K08F11.8, K08F11.6,
R11E3.16, T08B6.64, 21ur-5783, pygo-1, C02B10.3, 21ur-5430, 21ur-4409, 21ur-3831, 21ur-1305, 21ur-6661, elo-6, F41H10.36, 21ur-3482, 21ur-6185, 21ur-6078, 21ur-11543, 21ur-4563, 21ur-15513, 21ur-8986, 21ur-7186, 21ur-7239, 21ur-11510, 21ur-5992, 21ur-9999, 21ur-15231,
21ur-7725, 21ur-10524, C39H7.4, 21ur-1242, 21ur-3796, 21ur-15452, 21ur-6751, T19E7.26, T19E7.22, T19E7.25, T19E7.6, 21ur-11263, 21ur-10371, 21ur-3069, 21ur-2966, 21ur-3128, 21ur-1012, 21ur-385, 21ur-2781, 21ur-13960, 21ur-2972, 21ur-1890, 21ur-10862, 21ur-4645, 21ur-1735,
21ur-12970, 21ur-7917, 21ur-10085, 21ur-5296, 21ur-8899, 21ur-13379, 21ur-15608, 21ur-11773, 21ur-8869, 21ur-12668, 21ur-9472, 21ur-11799, 21ur-14557, 21ur-3828, 21ur-11417, F44E8.43, F44E8.44, mcu-1, 21ur-3568, 21ur-13001, 21ur-2322, 21ur-14751, 21ur-10204, 21ur-7233, 21ur-7138,
21ur-5836, H16O14.77, cpi-1, 21ur-14443, 21ur-6515, 21ur-9673, C11D2.4, unc-77, 21ur-8673, C49A9.6, ugt-24, F58F9.6, acox-3, F58F9.1, sqd-1, bli-6, hrpf-2, 21ur-12837, 21ur-12696, 21ur-4507, 21ur-10753, 21ur-12293, 21ur-6599, C43G2.25, C43G2.26,
C43G2.27, dnj-11, F38A5.2, hil-7, C01B10.45, C01B10.48, 21ur-6657, 21ur-8182, lin-45, C17H12.32, C17H12.35, cest-4, C17H12.11, 21ur-7761, 21ur-12369, 21ur-6689, C17H12.10, trxr-1, adah-1, C06G3.3, deb-1, 21ur-14731, 21ur-15532, cyn-12, grsp-3,
cap-1, D2024.14, elo-3, C06E4.3, unc-82, his-59, his-60, egas-4, vdac-1, nol-10, cec-5, F45E4.6, tag-322, C33H5.13, mir-83, C06A6.9, arp-11, Y42H9B.7, 21ur-13368, C07G1.10, hgrs-1, C07G1.14, D2096.5, F42A9.11, cyp-33E1,
21ur-14779, cfim-2, D1046.2, D1046.12, D1046.14, 21ur-13444, pdzd-8, C53D6.20, C53D6.21, msa-1, vps-26, daf-15, idh-1, hsp-12.6, 21ur-14949, cpin-1, wrt-3, F38E11.14, F38E11.21, C33A12.3, spp-18, amph-1, 21ur-15257, dph-3, dcaf-1,
21ur-8796, 21ur-14738, ech-9, linc-119, 21ur-15000, F13B12.15, ugt-44, ced-5, F01D4.5, C02F4.12, R09H10.3, T25B9.8, T11G6.3, mir-8208, pyk-2, dnc-1, lsm-7, lgg-2, Y69E1A.5, Y69E1A.11, Y69E1A.9, alh-3, fkb-1, F36H1.13, ttr-16,
ttr-17, ard-1, F01G4.4, adk-1, R07H5.12, R07H5.13, R07H5.14, wht-2, C10C6.13, H21P03.8, Y24F12A.1, ragc-1, F58B3.6, ZK792.10, linc-151, F38H4.15, mob-1, mir-124, C29E6.8, C29E6.13, C29E6.9, slc-5A12, 21ur-13858, unc-22, ZK617.7,
ZK617.13, ZK617.15, sqst-1, T12G3.10, T12G3.4, K08E4.2, ddb-1, F19B6.1, F19B6.6, F19B6.7, F08G5.t1, F08G5.18, F08G5.20, 21ur-10979, hsb-1, let-99, clec-187, ZK896.3, afmd-2, T23G4.2, 21ur-3987, 21ur-5024, 21ur-11338, 21ur-6133, 21ur-14590,
21ur-3500, 21ur-6372, 21ur-13, 21ur-2469, 21ur-8945, Y37A1B.332, Y37A1B.337, 21ur-13612, 21ur-12032, 21ur-9094, 21ur-6005, F52B11.5, 21ur-3528, 21ur-3402, 21ur-11168, 21ur-5750, 21ur-15088, 21ur-8701, 21ur-8263, 21ur-1982, 21ur-3019, 21ur-12198, 21ur-11713, 21ur-14276, 21ur-6459,
21ur-6255, 21ur-1984, 21ur-5550, nspg-9, dld-1, LLC1.120, 21ur-11300, 21ur-9489, 21ur-8693, 21ur-12231, 21ur-8604, 21ur-5333, 21ur-4285, 21ur-7665, 21ur-6852, 21ur-8444, 21ur-84, 21ur-4012, 21ur-10678, 21ur-13823, 21ur-6070, 21ur-6423, 21ur-12799, 21ur-7463, 21ur-1690,
21ur-4172, 21ur-12464, 21ur-9165, 21ur-2216, 21ur-3741, 21ur-3359, 21ur-6081, 21ur-11572, 21ur-7683, 21ur-14207, 21ur-11395, 21ur-9910, 21ur-15353, 21ur-7056, 21ur-8115, 21ur-4094, 21ur-3468, 21ur-8862, 21ur-11836, 21ur-6681, 21ur-1506, 21ur-15701, 21ur-9115, 21ur-8450, Y41E3.8,
21ur-4914, 21ur-5224, 21ur-7809, 21ur-6973, Y40H7A.t2, Y40H7A.309, Y40H7A.310, 21ur-4203, 21ur-4901, 21ur-271, 21ur-15434, 21ur-10970, Y73F8A.1160, Y73F8A.1162, 21ur-4222, 21ur-6866, 21ur-7610, Y105C5A.13, Y105C5A.15, 21ur-13151, 21ur-1867, 21ur-8767, Y105C5B.19, 21ur-8660, 21ur-6651,
gln-3, 21ur-2369, 21ur-5, 21ur-1041, 21ur-5156, 21ur-1625, 21ur-1758, 21ur-2221, 21ur-10139, 21ur-11340, 21ur-1441, 21ur-5331, 21ur-9329, 21ur-15176, dlc-3, tsr-2, mel-46, lsy-13, rom-4, 21ur-360, 21ur-14114, 21ur-6979, 21ur-11708, 21ur-2241, mfsd-8.1,
21ur-3303, 21ur-2615, 21ur-9371, 21ur-8203, lact-6, picd-1, W03F9.1, Y108G3AL.8, Y108G3AL.9, nhr-131, nhr-58, nhr-90, F48G7.5, nhr-83, Y50D4C.9, Y50D4C.10, Y50D4C.5, cmd-1, T21H3.5, T21H3.6, snt-3, Y75B7AL.5, cnc-11, alh-2, nhr-256,
ZK697.16, T10B5.4, cct-7, T10B5.13, F22F7.7, nhr-59, fbxa-137, sknr-1, W02H5.13, W02H5.14, ndx-2, W02G9.t1, W02G9.9, kel-8, acs-21, irg-1, srh-191, pygl-1, W08A12.5, W08A12.2, R08E5.1, rips-1, cyp-33C8, B0213.24, nlp-29,
nhr-114, rft-1, F39G3.3, adss-1, hsp-6, C37H5.5, C37H5.15, C37H5.16, ugt-8, cpt-4, Y58A7A.3, F14F9.8, ttc-37, Y49G5B.1, Y49G5B.4, Y49G5B.6, C25A6.1, rhr-1, T05C3.6, dnj-19, nhr-47, C24G6.10, C24G6.12, syp-2, cox-16,
C18C4.17, pas-6, M03E7.1, gcst-1, pgph-3, galt-1, M03F8.8, C10F3.16, linc-55, fos-1, aps-1, rpt-2, F29G9.10, dhs-17, F29G9.11, F29G9.12, F17A9.4, W06H8.15, W06H8.16, 21ur-15384, T28C12.15, T28C12.6, T28C12.13, T28C12.12, F13H6.7,
F13H6.14, F13H6.11, F13H6.27, bcl-11, F13H6.8, F13H6.9, W01A11.1, mdh-1, hpo-26, K04A8.11, fut-2, snb-1, cest-34, gck-2, col-142, unc-70, lipl-6, nhr-107, nssp-53, F27B10.2, ugt-36, exc-13, F18E3.13, Y97E10C.t1, 21ur-10679,
F40A3.2, F26D11.16, Y97E10AM.2, Y97E10AM.3, Y97E10AR.3, D1014.4, C16D9.11, rol-3, sel-9, W02D7.11, C08D8.3, C08D8.6, F52E1.5, F52E1.14, F45F2.10, tag-196, vps-60, F28A12.7, F28A12.8, ZC190.11, ZC190.16, ZC190.12, B0507.13, linc-69, sup-37,
H14N18.7, gck-1, F21C10.15, F21C10.16, F07C3.14, ZK682.9, ZK682.10, F44A2.3, F44A2.12, K07B1.4, hum-2, F36D4.5, H24G06.2, K06A4.10, haao-1, C50F4.1, ztf-9, ZK287.11, nhr-12, C51E3.11, C51E3.12, zhit-3, hpo-40, C12D8.25, nol-56,
K07C5.11, F22E12.9, F22E12.10, F22E12.12, Y32F6B.6, cat-4, T28B11.1, T28B11.17, T28B11.18, T28B11.19, T28B11.13, T28B11.24, T28B11.6, T28B11.9, T28B11.21, T28B11.23, T28B11.20, D1054.5, D1054.18, D1054.23, F53H10.4, F32D8.15, F17C11.12, F17C11.21, F17C11.24,
T04C12.14, Y42A5A.1, Y42A5A.10, Y42A5A.11, gpa-1, T19C4.11, T19C4.16, K10D6.20, K10D6.23, K10D6.14, C03E10.8, T03F7.10, T03F7.15, T11F9.15, C55A6.7, C55A6.11, F38B7.2, F38B7.3, F38B7.17, F43A11.8, F35B12.10, F35B12.12, zip-10, F46F3.14, F46F3.18,
W05E10.21, gtnt-38, nhr-206, K12F2.3, K12F2.4, K12F2.5, rad-50, slfl-5, T04H1.11, T04H1.13, twk-24, F55C5.12, F23H12.3, F28C1.14, 21ur-14715, F45D3.12, C14C10.8, ril-2, F56H9.2, cky-1, C15C8.10, scc-3, abcf-1, T07F10.11, nid-1,
far-5, W07G4.5, C34B4.9, col-159, col-160, F32H5.1, F32H5.3, somi-1, bath-39, gut-2, eea-1, nduv-2, F53F4.12, sde-2, lpin-1, F53C11.5, F09F3.14, F09F3.17, cyp-35C1, stdh-1, D1086.3, smy-3, D1086.1, D1086.2, par-1,
F47B8.3, mir-241, F56A12.8, hsp-16.21, clec-54, F43D2.8, F43D2.11, F43D2.13, F43D2.14, srh-17, Y50E8A.20, W06A7.8, fil-1, sdc-3, otub-1, K08F9.4, wrt-7, ech-1.1, C06B8.2, rpl-38, fbxa-69, F54B8.4, slc-9B.2, F57G8.t1, F57G8.t4,
F57G8.12, Y32B12A.5, cpl-1, srw-54, Y32B12C.5, F28B1.10, K10G4.13, Y6G8.2, F59A1.t2, R10E8.10, B0462.1, ttr-26, Y51A2D.13, Y17D7C.3, F11D11.3, Y39B6A.43, Y39B6A.t9, Y39B6A.70, C25F9.5, Y43F8C.3, Y113G7B.26, K02E2.11, F53F8.t1, F53F8.10, hif-1,
F31D4.10, F31D4.11, acs-12, cTel17.1, cTel17.2, hrg-11.4, R04A9.t1, dve-1, B0310.1, B0310.11, F02G3.2, F02G3.4, nas-15, T04G9.9, F56F10.2, C44C1.1, F55A4.11, F55A4.12, vpat-1, C05D9.10, C05D9.11, fbxa-190, dhs-25, D1005.10, H11E01.2,
T26C11.4, meg-3, txdc-12.2, peb-1, T14F9.14, vha-15, rpl-11.2, AH9.7, linc-78, T10H10.4, R11B5.5, F52H2.t1, F52H2.14, C09B7.2, cgef-1, mir-264, F53B3.6, B0410.3, B0410.4, F52B10.8, F52B10.9, F52B10.22, F52B10.11, F52B10.14, F52B10.16,
F52B10.13, F52B10.15, Y71H10A.3, Y71H10A.4, Y41G9A.5, Y41G9A.10, mir-34, M02F4.t1, M02F4.t2, M02F4.12, C33D12.10, K10B3.5, 21ur-15024, F28B4.4, F28B4.7, F28B4.8, pqn-37, F40F4.9, lbp-3, lbp-2, K09C4.5, K09C4.1, glt-1, sox-4, T27A10.6,
T27A10.9, T27A10.11, C18B2.4, C01C4.3, F35A5.t1, F35A5.10, K03C7.14, K03C7.11, T22B2.9, T22B2.12, T19D2.10, C16B8.13, R02E12.10, R02E12.11, hrg-1, R02E4.2, R02E4.4, ZK470.4, W01H2.11, W01H2.8, taf-11.1, 21ur-13027, dpy-23, R160.8, cest-26,
F15A8.11, F15A8.12, aps-2, ncr-1, F46H6.11, F46H6.5, pdi-2, C07A12.19, C07A12.11, C05E11.16, C05E11.3, mfsd-12, hyl-2, K02G10.9, K02G10.14, F43C9.7, F39C12.5, F39C12.6, tsp-14, T07F12.9, T07F12.10, T07F12.1, T07F12.4, T07F12.6, K05B2.2,
K05B2.9, M03F4.4, calu-1, lfi-1, M03F4.10, ZC449.2, C42D8.t1, C42D8.14, C31H2.6, C31H2.10, tbc-7, H28G03.2, Y34B4A.12, hst-6, Y34B4A.15, vps-41, ift-81, F32A6.8, C26B9.3, sek-4, T22B7.15, sym-3, F46G11.t1, F46G11.t2, F46G11.11,
F46G11.14, hbl-1, dct-11, atat-2, F49E10.19, F49E10.12, R07E4.3, R07E4.5, R07E4.8, R07E4.9, kin-2, R07E4.7, C09B8.8, C09B8.18, C45B2.13, C45B2.19, C45B2.9, C45B2.12, hsp-3, C34H3.14, C34H3.15, C34H3.4, C34H3.21, rml-3, T07H6.t1,
C03B1.7, fah-1, F22A3.11, F22A3.12, F22A3.13, ets-4, F22A3.15, T28B4.t1, T28B4.14, ttr-6, F38B6.10, F38B6.17, F38B6.19, R03E9.7, R03E9.10, R03E9.8, H22K11.8, atg-2, dhs-28, F41B4.1, F14B8.10, F14B8.5, C36B7.6, alh-10, F43E12.t1,
C55B6.1, C55B6.6, ZK867.23, ZK867.18, ZK867.20, ZK867.4, F46H5.2, his-38, his-40, spp-2, spp-6, spp-4, epg-7, F08C6.5, PDB1.1, F26A10.27, stn-2, rte-3, F27D9.9, sul-3, pcyt-2.2, C14F5.9, F45E1.4, F45E1.9, F45E1.13,
sdpn-1, unk-1, C34D10.3, C34D10.5, K07E3.4, M60.11, sec-16A.2, R09F10.8, F55E10.9, F55E10.10, wrk-1, F41D9.12, F41D9.t3, tth-1, F16F9.9, F12D9.12, F53A9.11, asns-2, chup-1, R04E5.8, C28G1.2, sec-15, C28G1.t1, C28G1.8, C28G1.9,
acs-22, sup-28, D1073.3, C24A3.13, tmbi-4, F18G5.6, B0416.7, E01H11.t1, C23F12.7, B0272.3, ZK899.t1, ZK899.9, ZK899.10, nuc-1, 21ur-15476, F49E2.5, F15G9.t1, F15G9.t2, F15G9.8, F15G9.9, slc-17.9, rrc-1, R07B1.5, F21G4.1, ugt-23,
C17G1.5, C17G1.14, ZC506.1, F19C6.9, F19C6.11, ZC373.5, T06H11.7, T06H11.9, F09B9.t1, F09B9.7, F44A6.4, C14H10.6, C14H10.2, R07E3.4, rme-4, F46F6.6, vab-3, slcf-1, F14F3.5, bet-2, F57C7.11, F57C7.13, M79.12, M79.11, M79.14,
daf-12, F11A1.14, F11A1.t1, R07A4.5, R07A4.3, C05A9.2, C05A9.5, C05A9.6, F47B10.11, F47B10.10, nas-10, K09C8.t1, K09C8.11, ver-3, F58A3.4, F58A3.6, ldb-1, apt-9, C03A3.4, snrp-40.1, pgp-3, prmn-1, F08B12.11, F46C3.6, C35C5.9,
T04F8.3, noca-2, gst-42, D1053.2, lact-7, C40H5.14, F54F7.8, W03G11.8, W03G11.11, F57G12.13, F57G12.11, F57G12.8, F57G12.10, cest-9.1, C23H4.6, cest-3, E01G6.2, F42F12.t1, F42F12.14, F17E5.2, T18D3.12, cdf-2, R01H5.t1, R01H5.2, ivns-1,
C02B4.t1, nlp-76, C02B4.7, pgp-13, F22E10.6, F22E10.7, F22E10.10, cept-1, C52G5.12, C52G5.2, K02A4.t1, K02A4.9, C34E7.6, mff-1, F17H10.t1, F17H10.8, F48C11.5, K08H2.t1, R04D3.t2, mxl-3, C49F8.5, C49F8.10, C49F8.11, C49F8.12, F02C12.3,
F02C12.7, C29F7.2, tre-4, F15A2.13, F15A2.14, pab-2, F18H3.4, F54B11.14, C40C9.t1, C40C9.6, C04A11.t1, adm-2, K02D3.t1, K11E4.t5, K11E4.t6, K11E4.7, K11E4.9, K11E4.10, F55F3.7, obr-3, C33G3.10, C33G3.11, C33G3.t2, C33G3.12, rtw-5,
K06G5.6, K06G5.7, K04C1.2, F23D12.t1, F23D12.t2, F23D12.7, C44H4.12, tap-1, bltp-3B, F54E4.11, F54E4.14, F54E4.5, F54E4.8, F33C8.9, tsp-8, let-7, C05G5.8, mbk-1, ergi-2, C18B12.11, C18B12.4, C18B12.9, C18B12.14, H40L08.2, H40L08.6,
H40L08.7, H40L08.8, F46F2.t1, F46F2.11, kin-20, F46F2.10, F46F2.12, F46F2.9, C33A11.2, svh-5, F47C8.3, F39D8.3, nkat-3, dyn-1, C02C6.6, C02C6.8, gas-1, K09A9.9, K09A9.12, K09E9.5, Y7A5A.2, Y7A5A.14, acl-1, csb-1, F53H4.4,
gmeb-2, mrp-3, nhx-1, VB0395L.1, ndrr-2, F09C8.2, nas-39, hda-4, C10E2.5, T01C8.8, got-1.2, F41G4.10, F41G4.11, C30E1.9, F35B3.8, F35B3.9, K09E3.7, cnp-3, mdt-1.2, sid-3, C53C11.7, osm-11, F11C7.9, C36E6.2, R106.8,
lec-9, T23E7.8, T23E7.9, T23E7.6, cgt-2, cTel55X.1
